Organism: Homo sapiens
Source: miEAA, GO Annotations indirect mature

microRNAs (12):
hsa-miR-488-5p, hsa-miR-8485, hsa-miR-603, hsa-miR-342-3p, hsa-miR-6792-3p, hsa-miR-377-3p, hsa-miR-329-3p, hsa-miR-3941, hsa-miR-362-3p, hsa-miR-335-5p, hsa-miR-483-3p, hsa-miR-4691-5p

microRNA set: notochord formation (GO:0014028)
